Organism: Homo sapiens
Source: ChEA3 tissue library, lymphatic
Content: genes co-expressed with the factor in samples of this tissue

Co-expressed genes (300):
CPB2, ASGR1, TAFA5, SAA4, RBP4, SLC6A13, ANGPTL3, RP11-618I10.2, F11, REEP6, C8G, SLC67A1, PAK3, TFR2, GUCA2B, GLTPD2, HPN, NKX1-2, TAT, BAAT, AC005077.14, MUC13, APOH, PRODH2, FGL1,
ADH4, FOXA3, APOC3, SLC17A4, F7, ARSL, PON3, HGD, KLKB1, A1CF, TM4SF5, CAMSAP3, ASGR2, APOC4, ADH1A, AS3MT, UGT1A3, TRIM15, APOC4-APOC2, RAB17, AADAC, KNG1, ITIH1, AZGP1, F13B,
MUC5B, GPRC5C, VIL1, MTND4P19, F2, GYS2, UGT1A4, GAMT, FTCD, PIPOX, NRTN, RP11-132A1.6, MASP1, PCK1, AC007325.4, DDX43P3, SERPINA4, ETNPPL, LYPD1, SLC17A1, DCXR, APOA5, SLC1A2, CYP8B1, PLIN5,
F9, C4BPB, AMBP, OAT, RP11-400G3.5, ABCC2, TM4SF4, SLC25A15, GDF15, RP11-618I10.1, POR, CYP2C8, ABCG5, SERPINC1, MTTP, GCKR, RP11-740C1.2, PLG, USH1C, AFM, MOGAT1, CHST8, UGT1A9, ECHS1, SLC33A2,
ADH1C, ORM2, G6PC1, ANGPTL8, GPT2, BTBD16, ITIH4, RIDA, RP11-35N6.6, GSTA1, FMO5, ASL, C3P1, ANG, SLCO1B3, ANXA10, FMO3, RP5-966M1.6, DAO, AKR1C4, AKR1B10, DCDC2, UNC5D, CTD-2108O9.4, AGT,
PAH, CYP2C18, GOT1, CYP4F11, SLCO1B1, F5, PDX1, PEPD, TDO2, ASS1, AC007326.12, RTP3, MST1L, SLC25A10, HGFAC, PPARGC1A, APOA1, CES2, TM6SF2, NGEF, CTH, CHRDL2, DOK4, ACOX2, A1BG,
MST1, HNF1A, SLC17A3, GOLT1A, MPST, PROC, AKR7A3, BDKRB1, ZMYND15, RP11-404G16.2, C6, ALB, RP11-299H22.4, TRIM55, UGT2B4, APCS, ADSS1, CYP4F12, F12, CLRN3, SLC27A5, GATA4, SLC2A2, APOC1, SLC38A3,
ACMSD, KRT16P2, SLC17A9, AHSG, HABP2, ARID3C, ARG1, CPS1, CYP2C9, APOA2, LECT2, SLC25A18, CCL15, AC009963.3, PON1, UGT2B10, RNF128, KAAG1, CHST13, PGLYRP2, HAO1, GS1-21A4.2, KRT16P1, SALL1, MAT1A,
CYP17A1, LINC03041, PKLR, APOC2, LDHD, GC, GRAMD4, CYP4F3, DGCR6, C8A, ORM1, KRT16P3, ITIH2, AFP, FETUB, FAM47E-STBD1, CTB-96E2.2, NAT8, TST, SLC43A1, SLCO1C1, HPX, APOB, CFHR4, SLC7A2,
RP11-405A12.1, ARHGEF16, GSTA7P, TMEM184A, HRG, TTR, ASPG, HAL, GALNT9, PLPPR1, C2, GRB14, RP11-299H22.3, CYP4F2, TLE6, LCAT, C9orf57, MMP15, MT1P1, OPRPN, FGB, TF, CTB-50L17.14, GJB1, UGT2A3,
VTN, ATP2B2, MUC6, PPP1R16A, C2orf72, PFKFB1, BDKRB2, SMOC1, OR10J6P, HAPLN4, AC007326.9, ZNF444P1, RP11-255M6.1, BAIAP2L1, TMEM161A, STARD10, RGN, FXYD2, RP11-959F10.6, SLC16A14, AC010091.1, CA5A, RIPPLY1, SCCPDH, WDR13,
FNDC4, FGA, RASD1, AGXT, PNKD, F10, PAPPA2, NAGS, FAM20C, TTPA, CLDN14, CREB3L1, GREM2, ABCC6, AZGP1P1, SDC1, GPT, CFB, RP11-736N17.9, DKK4, ARHGEF10L, PRKACA, EPS8L2, DACT2, ABCG8

Transcription factor: MLXIPL (MLX interacting protein like)
